# The phototransduction cascade

Organism: Rattus norvegicus
Source: Reactome, Enrichment Map gene sets
Note: members projected from human orthologs

Genes (29):
- Nmt1 (N-myristoyltransferase 1)
- Gucy2e (guanylate cyclase 2E)
- Gucy2f (guanylate cyclase 2F)
- Gnb5 (G protein subunit beta 5)
- Fnta (farnesyltransferase, CAAX box, subunit alpha)
- Guca1b (guanylate cyclase activator 1B)
- Metap2 (methionyl aminopeptidase 2)
- Metap1 (methionyl aminopeptidase 1)
- Cngb1 (cyclic nucleotide gated channel subunit beta 1)
- Ppef1 (protein phosphatase with EF-hand domain 1)
- Pde6a (phosphodiesterase 6A)
- Gngt1 (G protein subunit gamma transducin 1)
- Rgs9bp (regulator of G protein signaling 9 binding protein)
- Calm3 (calmodulin 3)
- Grk1 (G protein-coupled receptor kinase 1)
- Pde6b (phosphodiesterase 6B)
- Cnga1 (cyclic nucleotide gated channel subunit alpha 1)
- Grk4 (G protein-coupled receptor kinase 4)
- Gnb1 (G protein subunit beta 1)
- Camkmt (calmodulin-lysine N-methyltransferase)
- Rcvrn (recoverin)
- Sag (S-antigen visual arrestin)
- Rgs9 (regulator of G-protein signaling 9)
- Fntb (farnesyltransferase, CAAX box, subunit beta)
- Nmt2 (N-myristoyltransferase 2)
- Gnat1 (G protein subunit alpha transducin 1)
- Rho (rhodopsin)
- Guca1a (guanylate cyclase activator 1A)
- Pde6g (phosphodiesterase 6G)

Identifier: R-RNO-2514856.1
